Organism: Mus musculus
Source: CellMarker 2.0
Tissue: Spleen
Condition: Colon Cancer

Marker genes (6):
- Foxp3 (forkhead box P3): experiment (PMID 34912335)
- Cd4 (CD4 antigen): experiment (PMID 34912335)
- Ctla4 (cytotoxic T-lymphocyte-associated protein 4): experiment (PMID 34912335)
- Il2ra (interleukin 2 receptor, alpha chain): reported as CD25; experiment (PMID 34912335)
- Klrg1 (killer cell lectin-like receptor subfamily G, member 1): experiment (PMID 34912335)
- Ikzf2 (IKAROS family zinc finger 2): reported as Helios; experiment (PMID 34912335)

Cell type: Regulatory T(Treg) cell, Spleen, Colon Cancer
Cell Ontology: CL:0000815
Papers: Conditional Deletion of Pdcd1 Identifies the Cell-Intrinsic Action of PD-1 on Functional CD8 T Cell Subsets for Antitumor Efficacy. Frontiers in immunology 2021 (PMID 34912335)
